Organism: Homo sapiens
Source: miEAA, miRPathDB GO Cellular component mature

microRNAs (2):
- hsa-miR-3680-5p
- hsa-miR-4798-3p

microRNA set: intrinsic component of external side of plasma membrane
